Organism: Homo sapiens
Source: DGIdb

Targets (4):
- CHRM1 (cholinergic receptor muscarinic 1): agonist; GuideToPharmacology
- CHRM2 (cholinergic receptor muscarinic 2): agonist; GuideToPharmacology
- CHRM3 (cholinergic receptor muscarinic 3): agonist; GuideToPharmacology
- CHRM4 (cholinergic receptor muscarinic 4): agonist; GuideToPharmacology

Compound: PENTYLTHIO-TZTP
